# ZNF728 (zinc finger protein 728)

Organism: Homo sapiens
Source: ChEA3 tissue library, urinary
Content: genes co-expressed with the factor in samples of this tissue

Co-expressed genes (300):
ZNF676 BNIP3P30 VN1R85P ZNF209P BNIP3P36 CCKAR CMAHP SMARCA2 SIGLEC5 SOX5 NXPE4 RPL7P39 INSM2 GREM2 CH25H ADH1B MBNL2 GLP2R MRPS11P1 AC136616.2 RP13-36G14.3 MTRNR2L6 ABI3BP APOD RP11-1217F2.22
MFAP4 RP11-561N12.2 SYTL4 PRELP BNIP3P27 TIMP3 ZNF706 ABCA8 DMD RP11-144C15.1 RPL9P33 CDC27P2 ZEB2 ZFC3H1 PODN IGSF10 MUC5B AKAP6 RUNX1T1 SORBS1 IGKV2OR2-1 TRARG1 HMGB3P32 BICRAL SH3D19
TNS1 RP11-763B22.11 PPP1R12B SIK3 GVINP1 ITPR1 VDAC2P2 RP11-1113L8.6 RNF19A GAPDHP47 TRAJ30 TRAJ17 FKBP1AP2 PIK3C2G RORA RP11-690D19.4 CHRDL2 STAT5A SIGLEC6 RPL23AP22 ADRA2A PDE8B ATXN7L1 MTRNR2L10 RP11-203L2.3
TEX2 MAS1L OR5K1 SPARCL1 WNK1 IRAG1 FHL5 CCDC141 KIF16B ANXA13 C9orf152 RSL24D1P8 RP11-379I19.2 ST8SIA3 OR56B1 CPEB4 EZH1 SLC17A4 ANGPTL2 RPL36AP33 RP11-1060J15.3 SMARCE1P3 RP11-702C7.2 TM4SF4 RP11-745I13.1
AC171558.1 ELOCP30 ZNF98 NCOA1 RP11-400G3.3 TMOD2 ZEB1 ADGRD1 AC000111.4 RP11-35N6.6 RP11-294C11.3 ETV6 MTND4P4 CDR1 MEF2A IGIP RP11-138H8.4 RP11-502F1.2 IGKV1-13 RP1-3E10.2 PTCH1 GIMD1 SYNPO2 PCDHGC4 TRPM7
ZMIZ1 CCDC3 FBLN5 CNTNAP5 CTB-23I7.2 RP3-481F12.1 PICALM PLN RP11-294C11.1 PIP5K1P1 KCTD9P5 BTNL8 DPT OR4Q1P VEZF1 HIPK1 FMOD NDFIP1P1 AC013399.3 NCOA2 TXNP5 MTCYBP12 FBXO32 MYOM1 GUSBP12
GC MUCL3 HERC1 RP5-824H1.1 AC004899.3 HLF PDE3A PTP4A1P4 RPL24P8 ZMYND11 GLIS3 RP11-72K17.1 HMGN2P40 TAB3P1 IGHV1OR15-3 SLC24A2 PIK3R1 ONECUT1 OR11J5P AC171558.3 RP11-405P11.1 RP11-167H9.1 RP11-294C11.8 ATF7 DNAJA1P5
RNF38 RP11-1029M24.4 RP1-152L7.9 PRADC1P1 AC062016.1 RP11-844G16.1 ZNF257 RP11-708L7.7 RP3-323K23.3 RP11-643A5.1 CYBRD1 ABCA10 MLLT10 TRAPPC2P2 TNFRSF13B CCL21 NFIB SCGB2B2 OR5M4P PRSS3P2 KLHL3 PTPRB WWP1 ENPP5 AGKP1
RP11-464I4.1 RP11-928F19.3 IGHEP2 EMSY PFN1P10 DCAF8L2 RP11-60C6.8 RAP1AP RP11-274B18.3 TCEA1P3 RP11-456J20.2 MTCO3P10 SERPING1 PRPF19P1 RP13-644M16.3 GVINP2 ANO3 RP11-467I20.4 CTA-298G8.2 CYP2C19 PIP5K1B CREBRF MBNL1 MTCYBP5 SLC38A11
FCHSD2 RP11-423F24.3 RP11-557F20.2 CNN2P10 RP11-252C24.2 MEF2C RBMS2P1 CAB39P1 SAPCD2P4 GMFBP1 MTND4P14 AHCYL2 LSM1P1 TACC1 RP11-692C24.3 RPL23AP55 EBF1 CTNND2 RP11-3M1.3 TNRC6A CTC-471J1.10 ARFGEF1 BRD10 CTC-499B15.1 RP11-363E6.1
ZNF641 IL27 TAF1 AL596220.1 PKD2 LHFPL6 AC024560.3 RP11-744H18.1 GSTM4 RIC3 PLPP1 RP11-82H13.2 RP1-37M3.8 RP11-265G8.3 PRSS2 DOCK10 MGP ITSN2 RP11-522B15.1 AC108032.1 ZNF43 HNRNPA3P4 RPL21P13 PLD1 PTPN2P2
GOLGA5P1 NR1I2 MTND1P2 SYNE1 VCX KLF9 NFIA RP11-597K23.1 PIGUP1 ZNF479 RP11-294C11.9 GFRAL HDAC4 NHSL2 GMCL2 HPRT1P2 DDR2 KMT2E SASH1 AC004074.4 CPED1 KARS1P2 CACNA1C RP11-136G2.1 B3GNT2P1
